# Pknox1 (Pbx/knotted 1 homeobox) (part 1 of 2)

Organism: Mus musculus
Source: UniBind robust binding sites
Method: ChIP-seq peaks with a well-placed motif match, within 1000 bases of a transcription start site; from most of the collection's experiments

Genes with a site, most supported first (5551):
Pcmtd1, ENSMUSG00000097797, Ncoa2, Ptpn18, Cox5b, Actr1b, Mgat4a, Tgfbrap1, AI597479, Uxs1, Tpp2, Gls, Plcl1, Nbeal1, Fn1, Apol7d, Aamp, Pnkd, Ankzf1, Atg9a, Chpf, Tmem198, Lrrfip1, Ilkap, Asb1,
Srgap2, Fam72a, Slc41a1, Adipor1, Zfp281, Platr23, Ivns1abp, ENSMUSG00000100954, Glul, Teddm2, Mir8114, Gorab, Pou2f1, Gm26665, Pbx1, Pcp4l1, Adamts4, Ppp2r5a, ENSMUSG00000097416, Stxbp5, ENSMUSG00000112146, Tspyl1, Amd1, Cdk19, Zbtb24,
Cep57l1, Sesn1, Foxo3, Msl3l2, Tbc1d32, Hsf2, 4930467K11Rik, Mcu, ENSMUSG00000071280, Anapc16, Ascc1, Hnrnph3, Pbld2, Sumo3, Gm49325, Pfkl, Ptbp1, E130317F20Rik, Pcsk4, Reep6, Gm15124, Gm15123, Tcf3, Oaz1, Zbtb7a,
Dapk3, ENSMUSG00000053603, Cactin, Tle6, Gm10778, Zfp873, AU041133, Zfp938, Gm4924, Gas2l3, Eea1, Tspan31, A730063M14Rik, Stat2, Pan2, Rnf41, Rab5b, Gm31793, Pisd-ps1, Rnf185, 8430429K09Rik, Tbc1d10a, Kremen1, Ogdh, Fbxo48,
Eldr, Meis1, Slc1a4, Otx1, Ehbp1, Fam161a, Xpo1, Rel, Ccng1, Cnot6, Mapk9, Maml1, Hnrnpab, Trappc2b, G3bp1, Gm12258, Tom1l2, Drc3, Gid4, Atpaf2, Alkbh5, Top3a, Smcr8, Tmem11, Usp22,
Mapk7, Specc1, Elac2, Pfas, Borcs6, ENSMUSG00000072809, Mir22hg, Nufip2, Pigs, ENSMUSG00000084969, Utp6, Suz12, Crlf3, Rhot1, Bcas3, Pctp, ENSMUSG00000085578, 4833417C18Rik, Nfe2l1, Sp2, Psmb3, Med1, Cdc6, Rab5c, Wnt3,
Arf2, Tanc2, Dcaf7, Map3k3, Btbd17, Fdxr, Slc25a19, Grb2, Caskin2, Syngr2, Gm20708, Usp36, Cbx8, ENSMUSG00000043993, Ogfod3, Hexd, Narf, Qtgal, Rab10os, Dnajc27, Pfn4, Fam228b, Rhob, Trib2, ENSMUSG00000097580,
Mboat2, 2900060N12Rik, Id2, Sox11, Hbp1, Etv1, Strn3, Pax9, Pnn, Rps29, ENSMUSG00000099021, ENSMUSG00000105788, ENSMUSG00000106279, Mgat2, Rpl36al, Six4, Zbtb1, Hspa2, 4930426I24Rik, Sptb, Arg2, Zfp36l1, Isca2, Npc2, Ttll5,
Erg28, Rps6ka5, Ddx24, Cdca4, Zfp386, Sp4, Gdi2, Akr1e1, ENSMUSG00000094772, H3c10, ENSMUSG00000105014, Zfp322a, Eci2, Jarid2, Bicd2, Sncb, Hnrnpa0, Isca1, ENSMUSG00000089875, Gm3325, Zfp808, Gm3604, ENSMUSG00000095876, ENSMUSG00000076246, Zfp935,
Gm49359, Zfp934, Zfp1008, ENSMUSG00000095020, Platr25, ENSMUSG00000096098, Fancc, Ercc6l2, Zfp367, Gm47513, Tent4a, Irx2, ENSMUSG00000093587, ENSMUSG00000112964, Zfp825, Gm49763, Gm47467, Gm47469, Gm46430, Arrdc3, ENSMUSG00000089827, Cetn3, ENSMUSG00000097793, Ssbp2, Trappc13,
Trim23, Shld3, Mocs2, Nnt, ENSMUSG00000116207, Il3ra, Gm48860, Slc4a7, Top2b, Kat6b, Gm26660, Nisch, Hacl1, Btd, Gm49387, Txndc16, Gpr137c, Cgrrf1, ENSMUSG00000061510, Hnrnpc, Chd8, Gm43766, Lrp10, ENSMUSG00000115767, Pabpn1,
Ngdn, Rabggta, Mphosph8, Btf3-ps18, Zmym2, Eef1akmt1, 1700039M10Rik, Tnfrsf19, ENSMUSG00000115627, Spryd7, Bnip3l, Kctd9, Cdca2, Diaph3, Bora, Mzt1, Mbnl2, Dock9, Zic5, Drosha, 6030458C11Rik, Zfp622, Fbxl7, Otulinl, Oxr1,
Emc2, Gm10373, Tbc1d31, Mafa, Cyc1, Ppp1r16a, Txn2, Ift27, Gm49694, Ankrd54, Pla2g6, Sun2, Gm16576, Dnal4, Aco2, Phf5a, Srebf2, Smdt1, Cyb5r3, Gm49463, Pacsin2, Alg10, Mir7648, Gm38144, Fmnl3,
Tmbim6, Spryd3, Prr13, Cbx5, Hnrnpa1, Zfp174, Anks3, Dnaaf8, Rogdi, Hapstr1, Rmi2, Txndc11, Zc3h7a, Crkl, Ephb3, Senp2, Etv5, Eif4a2, Snord2, Hes1, Usf3, Dzip3, Cip2a, Nxpe3, Nit2,
ENSMUSG00000097876, Zfp654, Cggbp1, Gbe1, Hemk2, Setd4, B230307C23Rik, ENSMUSG00000097874, A630089N07Rik, ENSMUSG00000023795, Tfb1m, 1700102H20Rik, Thbs2, Prdm9, Rgmb, BC002059, Zfp960, Gm5165, Gm6712, Ppp2r1a, Gm49761, Zfp160, Zfp820, Zfp995, Zfp945,
E4f1, Spsb3, Nubp2, Ift140, Cramp1, Tsr3, Gnptg, Wdr24, Rab40c, Gm16278, BC004004, Mtch1, Glo1, Pknox1, ENSMUSG00000093323, Gm50455, Brd4, Zfp101, Enpp5, Gm17080, Gm20517, Bysl, Med20, Plcl2, Zfp119a,
Zfp959, Zfp119b, Chaf1a, Plin3, Kdm4b, Khsrp, Vapa, Tgif1, Gm9320, Ypel5, Cdc42ep3, Pkdcc, Ppm1b, 1110020A21Rik, Six2, Ttc7, 4833418N02Rik, Gm1976, Gm20939, Mpp7, Gprasp3, Ankhd1, Rbm27, Gm4013, Marchf3,
Chmp1b, Gm50169, Spire1, Me2, Smad2, Katnal2, Adnp2, Gm45871, Snx32, Kat5, Macrod1, Incenp, ENSMUSG00000118100, Gm50324, Rab3il1, Osbp, Dtx4, Zfp91, Lpxn, Gm44505, Tle4, 1110059E24Rik, Abhd17b, Rfx3, Mms19,
Ubtd1, Avpi1, Slc25a28, BC037704, Erlin1, Chuk, Sfxn3, Pdzd7, ENSMUSG00000117848, Kcnip2, Gbf1, Cnnm2, Sfr1, Tcf7l2, Zfp950, Csf2ra, Upf2, Echdc3, Usp6nl, ENSMUSG00000118578, Arl5b, Nsun6, Skida1, Dnajc1, Gpr158,
Tubb4b, Traf2, Sec16a, 0610009E02Rik, Gm25541, Gm13421, Col5a1, Gm13385, Rapgef1, Gle1, Ier5l, BC005624, Usp20, Fubp3, Ciz1, Sh2d3c, Pbx3, Cntrl, Cers6, Atf2, Dgkz, Ext2, Eif3m, Lgr4, Fmn1,
Meis2, G630016G05Rik, ENSMUSG00000086328, Ccdc32, Dll4, Gm14207, Nusap1, Oip5, Tmem87a, Ganc, Trp53bp1, Spata5l1, Zc3h6, Gm10762, Chchd5, Shld1, Mkks, Slx4ip, Gm56450, Polr3f, Dzank1, Dtd1, Zfp120, Zfp937, Zfp1001,
3300002I08Rik, Zfp442, Pygb, Mapre1, E2f1, Pxmp4, Rbm39, Ndrg3, Rpn2, Mroh8, Tti1, Rprd1b, Dhx35, Plcg1, Chd6, Gm45447, Srsf6, Sys1, Gm14302, Gm20458, Zswim1, Elmo2, Vapb, Gnasas1, ENSMUSG00000098342,
ENSMUSG00000098535, Atp5f1e, Gm14305, Gm14410, Gm14325, Gm14326, Zfp971, Osbpl2, Hey1, Mtfr1, Hltf, Ect2, 1700125G22Rik, Spry1, Gm42922, Larp1b, 4930577N17Rik, Foxo1, Ufm1, Ift80, Smc4, Rapgef2, 6430573P05Rik, Mef2d, Cct3,
Tsacc, Muc1, Lix1l, Gphr, Gja5, Cttnbp2nl, Ddx20, Rbm15, Strip1, ENSMUSG00000078604, Wdr47, Mcub, Ppp3ca, H2az1, ENSMUSG00000105676, Lmo4, Hs2st1, Selenof, Plag1, Chchd7, Tmem67, Rbm12b2, Triqk, Rmdn1, Mms22l,
Epha7, Il11ra1, Dnajb5, Tln1, Creb3, Slc25a51, Hsdl2, Inip, Trim32, Tle1, C630043F03Rik, Plaa, Leprot, Dmbx1, Ipo13, Kdm4a, Hivep3, Hpcal4, Rragc, Gm12905, Clspn, Sfpq, Srsf4, Epb41, ENSMUSG00000084869,
ENSMUSG00000070717, Snora44, ENSMUSG00000064949, Snora16a, ENSMUSG00000080615, ENSMUSG00000105911, Atp5if1, Eya3, Stx12, Gm13033, Wasf2, Gm13000, Zfp46, Usp48, Ddost, Camta1, Kcnab2, Nphp4, Gatad1, Fgl2, Napepld, Hycc1, Chpf2, Kmt2c, Slbp,
ENSMUSG00000106834, Add1, Mir7036b, Lrpap1, Grpel1, 2210406O10Rik, D5Ertd579e, Wfs1, Rab28, Lcorl, ENSMUSG00000105459, Klf3, Dcun1d4, Cnot6l, Paqr3, Enoph1, Hnrnpdl, Cops4, ENSMUSG00000087786, Ptpn13, ENSMUSG00000105826, Zfp326, Zfp644, Gm28039, Ccdc18,
Tmed5, Crlf2, Zfp1007, ENSMUSG00000072762, A430073D23Rik, Gm15446, Zfp932, ENSMUSG00000097863, Gm35315, Tpst2, Fam222a, Cit, Rfc5, ENSMUSG00000086075, Drc10, Tpcn1, Hectd4, Rhof, Mphosph9, Mtrfr, Kmt5a, Mrps17, Kctd7, Castor2, Gm15627,
Abhd11, Gm43372, Hip1, Serpine1, Ap4m1, Mcm7, Zfp157, Zfp68, Gm42815, Sun1, Gna12, Usp42, Lmtk2, Pds5b, Rpa3, Umad1, Gm45062, Glcci1, Creb3l2, Fmc1, Osbpl3, Znrf2, Ppm1k, Eif2ak3, Wbp1,
Gm44287, Paip2b, Cct7, Pradc1, ENSMUSG00000108010, Podxl2, Nr2c2, Setd5, Gt(ROSA)26Sor, Brpf1, Gm43935, Rpusd3, Tsen2, Mbd4, Ift122, Gm5112, Tigar, Itfg2, Borcs5, Cdkn1b, Lockd, Wbp11, BC049715, Ppfibp1, Cnot3,
ENSMUSG00000085039, Kmt5c, Peg3, Usp29, ENSMUSG00000098657, Zfp324, Zfp446, Zbtb45, Sae1, Prkd2, Fosb, Ercc1, Smg9, Zfp526, Cic, Shkbp1, Sertad3, Pak4, Mrps12, Sars2, Psmd8, E130208F15Rik, Psenen, U2af1l4, Gm49396,
ENSMUSG00000086184, Cebpg, ENSMUSG00000108333, Cep89, Faap24, Zfp939, ENSMUSG00000046372, AI987944, Gm17102, AW146154, Gm20449, Zfp788, Zfp976, Zfp975, Iglon5, Zfp175, Vrk3, Zfp473, Akt1s1, Tbc1d17, Nosip, Prrg2, Gys1, Ruvbl2, Gtf2h1,
Hps5, Uevld, Zdhhc13, Prmt3, Mphosph10, Mcee, Chd2, Chaserr, AU020206, Klhl25, Prc1, Whamm, Arnt2, Tmem126b, Pcf11, Ddias, Prcp, Gm22226, Smpd1, Coq7, Slc68a2, Cdr2, Pagr1b, Mylpf, Tbc1d10b,
Sephs2, Gm44729, Rnf40, Cfap119, Setd1a, Inpp5a, Hras, Lrrc56, Gatd1, Pnpla2, Tspan4, Polr2l, Brsk2, Dusp8, ENSMUSG00000109958, Mrpl23, Tnfrsf23, Dhcr7, LTO1, Bc1, Pnpla6, Evi5l, Zfp958, Gm7461, Gm6410,
Ankrd10, Mir7238, Gm45592, Erich1, ENSMUSG00000074461, Arhgef10, Atp7b, Alg11, Ap3m2, ENSMUSG00000054822, Plpp5, Fgf20, Mir7666, Snx25, Gm15634, Rwdd4a, Trappc11, Fbxo8, Cep44, Tmem192, Gm45242, Lzts1, Zfp930, Zfp781a, Gm10033,
Zfp868, Zfp869, Zfp963, Zfp866, Gm20422, Tmem161a, Cope, Ddx49, Mpv17l2, Mast3, Babam1, Zfp961, Rab8a, Gm16091, Slc35e1, ENSMUSG00000097000, Tom1, Gm45822, Nr3c2, Smad1, Ddx39a, Prkaca, Zswim4, Yju2b, Itfg1,
Phkb, Aktip, Pdp2, Pskh1, Cmtr2, Ddx19a, Aars1, Gabarapl2, Mon1b, Maf, 6430548M08Rik, Zcchc14, Gm27030, Trappc2l, Galns, Cdh15, Ankrd11, 2810013P06Rik, Spg7, Rpl13, ENSMUSG00000064450, Tcf25, Itgb1, Zfp1006, Gm32856,
Pin1, Pde4a, Atg4d, Kri1, Dnm2, Swsap1, Pigyl, Zfp809, Zfp810, Bbs9, Stt3a, Gm26787, Pknox2, Tmem218, Hspa8, Slc37a4, Gm26306, Ncam1, 4930550C14Rik, Hykk, Edc3, Pkm, Anp32a, Rab11a, Rasl12,
Vps13c, Mto1, Gm17324, Mei4, Hmgn3, Gm29054, Cep162, Tbx18, Dipk2a, Pls1, Nck1, Dnajc13, Gm37563, Acp3, Poc1a, Parp3, 6430571L13Rik, Ip6k1, 4930535L15Rik, Shisa5, Ccdc51, Tma7, Mlh1, Epm2aip1, Ubp1,
Ctdspl, Gm2415, Gm16295, Ulk4, ENSMUSG00000110863, Ss18l2, Nktr, Ano10, Tcaim, 1110059G10Rik, Kif15, Flicr, Ppp1r3f, Otud5, Suv39h1, Med14, Gm14634, Elk1, Steep1, Ube2a, Zfp280c, Vbp1, Amer1, Nono, Taf1,
5530601H04Rik, Hmgn5, Armcx4, B230119M05Rik, Armcx2, Tcea1, Gm5099, Col5a2, Wdr75, ENSMUSG00000087022, Ptma, Gm28199, Slc35f5, Rab3gap1, Dyrk3, Gm38140, Tpr, Odr4, ENSMUSG00000103400, Uap1, Gm37748, Tomm40l, F11r, Coq8a, Tmem63a,
Pacc1, Hbs1l, Trmt11, Man1a, Gm16998, Gm36750, Cfap410, 2610008E11Rik, Abca7, Pip5k1c, Mir1191b, Scyl2, 1500026H17Rik, Ppp1r12a, Syt1, Ppm1h, Mbd6, ENSMUSG00000092593, Cd63, Wdpcp, Mdh1, Rars1, Pwwp2a, Ttc1, Mgat1,
Aff4, Slc22a5, Hs3st3b1, Myh10, Cd68, Chrnb1, Slc43a2, ENSMUSG00000109715, Cpd, Tmem97, Rnf135, Dusp14, Hlf, Sgca, Ppp1r1b, Jup, Klhl10, Nt5c3b, Psmc3ip, Hexim1, Sstr2, Sumo2, Mif4gd, Septin9, Bahcc1,
Sec23a, Six1, Mthfd1, Gm47525, Fut8, ENSMUSG00000112150, Spata7, Eml5, Otub2, Gli3, Nrsn1, Tubb2b, ENSMUSG00000114681, Sfxn1, Hnrnpk, Rmi1, ENSMUSG00000096212, ENSMUSG00000113626, Gm5141, Zfp273, Atg10, ENSMUSG00000042590, Depdc1b, ENSMUSG00000090358, Plpp1,
Rtraf, Samd8, Zfp503, Ppif, Psmc6, Dcaf11, ENSMUSG00000053588, Tm9sf1, Gm49747, Zmym5, 2410022M11Rik, Sacs, Commd6, Rap2a, Capsl, Spag1, Rnf19a, Pycr3, Gpaa1, Gm17271, ENSMUSG00000115854, Gtpbp1, Ppp6r2, Lmbr1l, Tuba1c,
Bcdin3d, Dazap2, ENSMUSG00000097093, Espl1, Gm49479, Acap2, Sec22a, Bbx, Tulp4, ENSMUSG00000023809, Sft2d1, 4930506C21Rik, Gm49987, Mrpl18, Tcp1, Zfp994, Gm7072, Zfp13, Pdpk1, Antkmt, Mrpl28, Zfp799, Zfp414, Gnl1, Prr3,
Tfeb, Mpnd, Mydgf, Ndufa11, Vmac, Myl12b, Fam98a, Heatr5b, Gpatch11, Six3, Gm28528, Ankrd29, Slc25a46, ENSMUSG00000092124, Tmco6, Lars1, Nedd4l, ENSMUSG00000114210, Sec11c, Cep192, 4930549G23Rik, ENSMUSG00000087838, Tshz1, Ppp6r3, Mir6985,
Rbm4b, Yif1a, Znhit2, Ppp2r5b, Nrxn2, Gm14965, Rcor2, Sdhaf2, Cpsf7, Tmem109, Klf9, Smarca2, Gm32081, Got1, Dusp5, Eif3a, Cstad, Fnbp1, Ncs1, Golga2, Swi5, Mrrf, Rbm18, ENSMUSG00000081496, ENSMUSG00000085201,
Arl6ip6, Prpf40a, Zdhhc5, Iftap, Ccdc34, Ciao1, Tmem127, Zfp1004, Zfp1005, Zfp345, Fam110a, Dnmt3c, Dynlrb1, Gm14399, ENSMUSG00000078902, ENSMUSG00000078872, Gm14403, Pex2, Cetn4, Bbs12, Gm43439, Elf2, Rab33b, Gm38160, Setd7,
5031434O11Rik, Gm38132, Supt20, ENSMUSG00000074513, Flad1, Rorc, Gm38411, Pde4dip, Csde1, Gstm7, Gstm6, ENSMUSG00000089664, Sort1, Gm12523, Extl2, Slc30a7, Alg14, Snora24, ENSMUSG00000104960, Dapp1, Clca4b, Dnai3, Tpm2, Zbtb5, Stx17,
Abca1, Snx30, Orc1, Prpf38a, Txndc12, Btf3l4, Osbpl9, Rad54l, Tesk2, Cap1, Pou3f1, ENSMUSG00000098760, Thrap3, Gm25323, Sesn2, Gm12999, Fam76a, Ahdc1, Tent5b, Pgd, Ccnl2, 9430015G10Rik, Plekhn1, Cd36, Phtf2,
Tmem60, Klhl7, Slc5a6, Atraid, Poln, Haus3, Mrfap1, Nkx3-2, Ppargc1a, Slc30a9, Fryl, Ociad1, Exoc1, Cox18, Septin11, Gm43173, Zfp951, Chfr, Tfip11, Sppl3, Anapc5, Tmem120b, Snrnp35, Vps37d, ENSMUSG00000029720,
Fbxo24, Lrch4, Mrm2, Nudt1, Trrap, Copg2, ENSMUSG00000085321, Igf2bp3, Hibadh, Fkbp14, Alms1, Aak1, 2610306M01Rik, Mcm2, ENSMUSG00000108574, Prickle2, Brk1, Ing4, Gm44597, Rad51ap1, Ferry3, Recql, Golt1b, Med21, Stk38l,
Caprin2, Ndufa3, Oscar, Gm15494, Isoc2a, Ccdc61, Dmwd, Fbxo46, Ercc2, Zfp112, Arhgef1, Ltbp4, Paf1, Med29, Samd4b, Hnrnpl, Gm44702, 1700020L13Rik, Wdr62, Lin37, Ankrd27, Rgs9bp, Gm33989, ENSMUSG00000109111, Tead2,
Ppfia3, Mtag2, Bax, ENSMUSG00000110357, Zfp710, Gm15635, Trim21, Mosmo, ENSMUSG00000097343, Nfatc2ip, Ppp4c, Stx4a, Zfp668, Bub3, Nap1l4, Efnb2, ENSMUSG00000040467, Agpat5, Sfrp1, Nsd3, Hmgb2, Crtc1, Uba52, Rpl18a, Tecr,
Adgrl1, Rfx1, C330011M18Rik, Dcaf15, Tent4b, Adcy7, Irx3, ENSMUSG00000046413, Psme3ip1, Rspry1, Wdr59, Meak7, Cep295, Fbxl12os, Gm48069, Zfp599, Gm39307, Usp2, Tnfaip8l3, Dennd4a, Tpm1, Tfdp2, Ppm1m, Rbm5, Nicn1,
Prkar2a, Crtap, Oxsr1, Tmem158, Uxt, A230072C01Rik, Mospd1, Fmr1, ENSMUSG00000098736, Snx12, Tceal8, Kantr, Nbdy, ENSMUSG00000109128, Slco5a1, Lactb2, Terf1, Rdh10, Rpl7, Mir206, Lincmd1, Ptp4a1, Khdrbs2, Eif5b, Txndc9,
Cnot11, Il1r1, Il1rl1, Pou3f3, ENSMUSG00000060424, Gm20646, ENSMUSG00000041878, Cavin2, Nabp1, Ormdl1, Pms1, Gm28778, Mob4, Boll, Satb2, Aox4, Stradb, Trak2, Creb1, Xrcc5, Gm29358, Zfp142, Bcs1l, Cdk5r2, Dnpep,
Obsl1, Inha, Epha4, Gm28386, Pid1, Pde6d, Cops7b, Eif4e2, Neu2, Arl4c, Cops9, Sned1, Pask, Ppp1r7, Pam, ENSMUSG00000100247, Tsn, Ptpn4, Dbi, 3110009E18Rik, En1, ENSMUSG00000101791, Gpr39, Zranb3, R3hdm1,
Pfkfb2, Gm29427, Rab7b, Klhdc8a, Nuak2, Gm37368, Ppp1r12b, Timm17a, Ipo9, Camsap2, Gm37101, Dennd1b, Gm37045, Gm18553, 1700025G04Rik, Nmnat2, Lamc1, Dhx9, Ier5, Acbd6, Tor1aip1, Tor1aip2, Sec16b, Mrps14, Prdx6,
Dcaf6, Dusp12, Gm26620, Fcrlb, Sdccag8, Cep170, ENSMUSG00000103367, Zbtb18, Gm26801, ENSMUSG00000086350, Drc8, Sccpdh, Cdc42bpa, ENSMUSG00000085563, Gm36961, Capn2, Disp1, Mtarc2, Slc30a10, Gm2061, Gm37272, Cenpf, Smyd2, D730003I15Rik, Ulbp1,
Lats1, Sash1, Utrn, Ccdc28a, ENSMUSG00000096977, Tnfaip3, Bclaf1, ENSMUSG00000069713, Mtfr2, Stx7, Arhgap18, Ptprk, Cenpw, Hint3, Tspyl4, Gm26564, Nt5dc1, ENSMUSG00000097742, Tube1, Fam229b, Qrsl1, Rtn4ip1, Prep, Sim1, Gopc,
Asf1a, Mcm9, Gm48053, Serinc1, Sh3rf3, ENSMUSG00000055958, P4ha1, ENSMUSG00000094824, Dnajb12, Adamts14, Gm47594, Hk1, Hk1os, Stox1, Nrbf2, Egr2, Zfp365, Arid5b, ENSMUSG00000052426, Gnaz, Prmt2, Itgb2, ENSMUSG00000112623, ENSMUSG00000099247, Cdc34,
Polrmt, Sbno2, Gamt, Mbd3, Atp8b3, Gng7, Slc39a3, Sgta, Zfr2, Nfic, Gm32687, BC024063, Glt8d2, Gm40723, Mterf2, Hsp90b1, Ttc41, ENSMUSG00000092686, Bltp3b, Mir7688, Btg1, Poc1b, Galnt4, Gm48768, Dusp6,
LOC118567817, Csrp2, Glipr1, Kcnc2, Gm38333, ENSMUSG00000089934, Cand1, Helb, ENSMUSG00000112716, Gm38289, Lemd3, Gns, Kics2, Gm47582, Mars1, ENSMUSG00000098057, ENSMUSG00000040195, ENSMUSG00000087163, Prim1, Atp5f1b, Snord59a, ENSMUSG00000111947, ENSMUSG00000093245, Mir677, Baz2a,
Limk2, Smtn, Morc2a, Tug1, 4921536K21Rik, Dusp18, Pes1, Nf2, Ccdc117, Urgcp, Ube2d-ps, Aebp1, Pold2, Ppia, Nacad, Tbrg4, Gm11979, Plek, Cnrip1, C1d, 4933406G16Rik, Gm37439, Actr2, Sertad2, Ugp2,
Gm12043, ENSMUSG00000085803, Gm12055, Sanbr, Prorsd1, ENSMUSG00000085165, Rtn4, Rhbdf1, Stk10, Ublcp1, Cyfip2, Havcr2, Tbc1d9b, Phykpl, 9530068E07Rik, Mir7671, Csf2, Lyrm7, Hint1, Ccdc69, Atox1, Guk1, 2310033P09Rik, ENSMUSG00000072898, Zfp867,
Flcn, ENSMUSG00000087249, Pemt, Dhrs7b, ENSMUSG00000087120, Zfp287, Pmp22, Zkscan6, Ndel1, Vamp2, Aloxe3, Nlgn2, Tmem256, Eif5a, Bcl6b, Bacc1, Mink1, Derl2, Mis12, Mir22, Pitpna, Crk, Nsrp1, Mir423, Taok1,
Rab34, Nlk, Lgals9, ENSMUSG00000070354, Evi2a, Tefm, ENSMUSG00000109297, Taf15, Mrm1, Znhit3, Usp32, Brip1os, Rnft1, Ypel2, Ska2, Prr11, Gm11505, Mmd, Nme2, Spag9, Cacna1g, ENSMUSG00000089404, Atp5mc1, Hoxb5os, ENSMUSG00000075589,
Hoxb2, Cdk5rap3, D030028A08Rik, Mrpl45, Arhgap23, Pip4k2b, Mir8102, Fbxo47, Gm11630, Arl5c, Fbxl20, Pgap3, Nr1d1, Wipf2, Top2a, Krtap2-4, Gm52966, Gast, Nkiras2, Dhx58, Stat3, Atp6v0a1, Plekhh3, Vps25, Gm11615,
Nbr1, Brca1, ENSMUSG00000065251, Etv4, Mpp2, Grn, Hexim2, Kansl1, Ace, Taco1, ENSMUSG00000085255, Smarcd2, ENSMUSG00000083356, Axin2, Gna13, Gm11696, Amz2, Wipi1, Prkar1a, Sox9, Mtnap1, Vcf1, Ttyh2, Cd300lb, Armc7,
Gga3, Mrps7, H3f3b, Wbp2, Exoc7, Ubald2, Gm16045, Tmc6, Tmc8, Pgs1, Cant1, Engase, Cep131, Tepsin, Ndufaf8, Slc38a10, ENSMUSG00000085636, Gm11770, Pycr1, Cenpx, Lrrc45, Gps1, Rfng, Cybc1, Foxk2,
Fn3k, Dnmt3aos, Nbas, Lratd1, Gm48558, Gm36495, Slc66a3, Kidins220, ENSMUSG00000113774, Gm47705, Adi1, Gm25408, Arl4a, Arl4aos, Lrrn3, Nova1, Hectd1, ENSMUSG00000096349, Snx6, Baz1a, Gm20403, Ppp2r3c, Prorp, Nfkbia, Mbip,
Gm527, Gm47518, ENSMUSG00000113302, Arid4a, 3110056K07Rik, Pcnx4, Ppm1a, 4930447C04Rik, Six6, Gm33929, ENSMUSG00000066457, Ppp2r5e, Pals1, Erh, Slc39a9, Smoc1, Cox16, Map3k9, ENSMUSG00000113303, Zfyve1, Rbm25, Acot4, ENSMUSG00000113475, Ptgr2, Zfp410,
Gm47484, Gm48709, Fos, Foxn3, Cpsf2, Ndufb1, Gm24334, Syne3, Papola, Setd3, Ccdc85c, Yy1, Gm34220, Hsp90aa1, Rcor1, ENSMUSG00000097081, Tnfaip2, Tmem179, Jag2, Nudt14, Brf1, Tedc1, Esyt2, Gm48079, Asb13,
Gm35413, Gm47514, Pitrm1, Idi1, Gm48574, Lgals8, Lyst, AW209491, A530046M15Rik, Stard3nl, Gm42683, Elmo1, Zscan26, H4c12, H4c4, H4c1, H3c1, 2610307P16Rik, Sox4, E2f3, Foxc1, Gm48703, Rpp40, ENSMUSG00000114329, ENSMUSG00000114665,
ENSMUSG00000114525, Bmp6, Gm48056, Bloc1s5, Gm47400, Tmem14c, ENSMUSG00000085759, Gfod1, Dtnbp1, Mylip, Fam8a1, Rnf144b, ENSMUSG00000097375, Phf2, ENSMUSG00000086889, Cks2, Sema4d, Gm26651, ENSMUSG00000080454, Zfp346, Mxd3, Lman2, Grk6, Caml, Idnk,
Ubqln1, ENSMUSG00000021557, ENSMUSG00000114526, Ptch1, Gm47417, Cdk20, ENSMUSG00000113696, Ptdss1, Mterf3, Zfp458, Zfp58, Med10, Cast, ENSMUSG00000114554, 9330111N05Rik, Gm4211, Ccnh, Atp6ap1l, Zcchc9, Arsb, Gm47210, Lhfpl2, Gm15907, Wdr41, Iqgap2,
Poc5, Hmgcr, Foxd1, Gm29501, ENSMUSG00000092116, 2310020H05Rik, Kdg4, Mast4, Gm47851, Ppwd1, Cenpk, ENSMUSG00000109853, Slc38a9, Gzmk, Pelo, Parp8, ENSMUSG00000086709, Zbtb35, Ngly1, Oxsm, Ube2e2, Gm48781, Nudt13, Plau, Comtd1,
A430057M04Rik, Gm37590, Gm47921, Slmap, Dennd6a, Arf4, ENSMUSG00000090861, Appl1, Il17rd, Wnt5a, Mustn1, Gm24394, Ghitm, Gnpnat1, Ddhd1, Mir5131, Gm15221, Cdkn3, Gm18811, Dlgap5, Parp2, Rpph1, Pip4p1, Zfp219, Gm49086,
Prmt5, Mir686, Pck2, Psme1, Ipo4, Mcpt8, Gm8971, Cab39l, Setdb2, Nup58, Spata13, Ints6, Hmbox1, Ints9, ENSMUSG00000098365, ENSMUSG00000114621, Ccar2, Piwil2, ENSMUSG00000077577, Fndc3a, Gm49293, Rb1, Cog3, Mycbp2, Gpc6,
Gpr180, Dnajc3, ENSMUSG00000085133, Tmtc4, Fbxo4, Oxct1, ENSMUSG00000087221, Ttc33, ENSMUSG00000087532, Gm20957, Dab2, ENSMUSG00000088749, Osmr, Nipbl, Lmbrd2, Skp2, Sub1, Zfr, Ywhaz, Gm15941, 2310043O21Rik, Baalc, Slc25a32, Dcaf13, Eif3e,
Eny2, Nudcd1, Ebag9, Trps1, Med30, Samd12, Taf2, Deptor, Gm9920, Zhx1, Gm29394, Ndufb9, Tatdn1, Gm19510, ENSMUSG00000098308, Ccn4, Zfat, Trappc9, Ptk2, Gm49066, Slc45a4, Rhpn1, Tigd5, Plec, Grina,
Mir6953, Mroh1, C030006K11Rik, Zfp251, Commd5, ENSMUSG00000116413, Myh9, Cdc42ep1, Triobp, Gcat, Rpl3, ENSMUSG00000105167, Enthd1, Ccdc134, Cenpm, Naga, Serhl, Prr5, Nup50, 5031439G07Rik, Siral2, Gtse1, Creld2, Alg12, ENSMUSG00000093394,
Trabd, 1810021B22Rik, Selenoo, Mapk12, Dennd6b, Sbf1, Chkb, ENSMUSG00000079242, Gm44502, Rabl2, Scaf11, Slc38a2, Pfkm, Senp1, ENSMUSG00000097150, Asb8, Snora2b, Kansl2, Troap, Gm34284, Racgap1, Smarcd1, Cox14, Gm16537, ENSMUSG00000116311,
Tmt1a, Gm5475, Letmd1, ENSMUSG00000097827, Slc4a8, AU021063, Krt80, Zfp740, Itgb7, Rarg, Hoxc6, Gm37322, Pam16, Sec14l5, Nubp1, Litaf, Snai2, Fgd4, Mapk1, Dgcr8, Cdc45, Ufd1, 2510002D24Rik, Gm28539, Ap2m1,
Fam131a, Gm49750, Gm49607, Fetub, A230028O05Rik, AU015336, Pak2, Heg1, Itgb5, Slc49a4, Hspbap1, Kpna1, ENSMUSG00000086324, Stxbp5l, Rabl3, Gtf2e1, Gsk3b, Cox17, ENSMUSG00000095464, 4932412D23Rik, Gm9968, Ccdc80, Plcxd2, Dppa2, ENSMUSG00000102101,
Tfg, Tmem45a, Gm15839, Tomm70a, Filip1l, Dcbld2, ENSMUSG00000086827, Chmp2b, Mir99ahg, Cxadr, Gm49226, 4930556C24Rik, Ltn1, ENSMUSG00000055972, Tiam1, Gm49708, Gm49709, Ifnar2, Son, Gart, Itsn1, Cryzl1, Dyrk1a, Hmgn1, 3300005D01Rik,
Synj2, Pde10a, Map3k4, 4732491K20Rik, Tbp, Psmb1, Lix1, 9330136K24Rik, Zfp948, Zfp943, Zfp942, ENSMUSG00000098164, Zfp40, 6330415G19Rik, Pkmyt1, Flywch1, Gm16275, Prss22, Eci1, Snord60, Rab26os, Ndufb10, Msrb1, Hagh, Fahd1,
Mrps34, Nme3, Mapk8ip3, Jpt2, Telo2, Gm50026, ENSMUSG00000118107, Ergic1, Crebrf, Cuta, Fkbp5, Brpf3, Gm49864, Ppil1, Gm50068, Tbc1d22b, Tmem217, Tmem217b, Gm28052, Btbd9, Gm50240, Wdr4, Gm50103, Hsf2bp, Rrp1b,
Pdxk-ps, Wiz, Zfp871, ENSMUSG00000091968, Marchf2, Rab11b, ENSMUSG00000090952, ENSMUSG00000092512, AA388235, Rnf5, Agpat1, Hspa1b, Msh5, Bag6, Mdc1, Cenpq, Mmut, ENSMUSG00000089849, Supt3, Slc35b2, Vegfa, Abcc10, Mir6976, Mea1, Klhdc3,
Ubr2, Ccnd3, Nfya, Oard1, Tbc1d5, Hdgfl2, Ticam1, Uhrf1, Rfx2, Mllt1, Pja2, 4930583I09Rik, ENSMUSG00000073374, Lbh, Xdh, Yipf4, Ltbp1, Fez2, Prkd3, Map4k3, ENSMUSG00000054957, ENSMUSG00000117446, Thada, Plekhh2, Adcyap1,
Cul2, Thoc1, Usp14, Greb1l, Snrpd1, Riok3, Ttc39c, Nol4, Mapre2, ENSMUSG00000086287, Fhod3, ENSMUSG00000054745, Tpgs2, AW554918, Ammecr1l, Stard4, Epb41l4aos, Gm23639, Hspa9, Sil1, Gm50149, Matr3, ENSMUSG00000065145, Hdac3, Rell2,
Fgf1, Tcerg1, Dpysl3, Mcc, A930012L18Rik, Commd10, ENSMUSG00000117588, Tnfaip8, Gramd2b, Prrc1, Dctn4, Synpo, Ndst1, Slc26a2, Bvht, Pcyox1l, Gm26972, Txnl1, Wdr7, Gm50354, Gm50353, Mppe1, Psmg2, Cep76, Tcf4,
Rab27b, Elac1, Cxxc1, Acaa2, ENSMUSG00000088689, Gm23119, Dym, Ctif, Atp9b, Mbp, Zfp236, ENSMUSG00000118012, ENSMUSG00000117888, Gm50404, Tesmin, Chka, ENSMUSG00000082848, Cdk2ap2, Aip, Rps6kb2, Pcx, Rbm14, Gm21992, Actn3, Zdhhc24,
Rin1, LOC132660285, Mus81, ENSMUSG00000117966, Malat1, Gm37376, ENSMUSG00000043488, Neat1, ENSMUSG00000098543, ENSMUSG00000098974, ENSMUSG00000098986, Cdc42ep2, Pola2, Tm7sf2, Atg2a, Sf1, ENSMUSG00000079467, Fkbp2, Stip1, Cox8a, Rtn3, Wdr74, B3gat3, Gm50345, Fth1,
Lrrc10b, Vps37c, A430093F15Rik, Patl1, Psat1, Gm50277, Ostf1, Nmrk1, Smc5, Rcl1, Ermp1, Uhrf2, Lipa, Ankrd1, Myof, Cep55, ENSMUSG00000069554, Tm9sf3, Pgam1, Pi4k2a, Cutc, Cox15, Scd1, Hif1an, Slf2,
Oga, Cuedc2, Actr1a, Wbp1l, Taf5, Sh3pxd2a, Gm50281, Zdhhc6, Vti1a, Mir3086, Rab11fip2, ENSMUSG00000091378, Cacul1, Nudt5, Cdc123, Ankrd16, Fbh1, Rsu1, Gm13270, Vim, 4921504E06Rik, Acbd5, Il1rn, Pnpla7, Mrpl41,
Npdc1, Paxx, Phpt1, Nacc2, Snora17, Gtf3c5, Tsc1, Setx, Tbc1d13, Crat, Ptpa, Mir3089, Slc25a25, Dpm2, Fpgs, Mir2861, Mir3960, Hspa5, Psmd5, Traf1, Gsn, Stom, Ttll11, Pdcl, Nek6,
Gm13474, Ppp6c, Itgb6, Sp5, Gm13746, Sp3, Nfe2l2, E030042O20Rik, Sestd1, Med19, Tmx2, Gm28635, Timm10, Mtch2, Psmc3, Gm13778, Slc39a13, Arfgap2, Prdm11, Hsd17b12, Apip, Pdhx, Cat, Cstf3, BB218582,
Arhgap11a, D330050G23Rik, Gm13986, Srp14, Ivd, Knl1, Rad51, Ino80, Cdan1, Hypk, Serinc4, Shf, Cops2, Galk2, Zc3h8, Ttl, ENSMUSG00000087151, Slc20a1, Gm56350, Lzts3, Slc23a2, Gm14051, Rrbp1, Apmap, Bcl2l1,
Tpx2, Pofut1, Plagl2, Ahcy, ENSMUSG00000109877, Acss2, Ergic3, 6430550D23Rik, Phf20, Cnbd2, Scand1, Epb41l1, Tgif2, 5730471H19Rik, Ralgapb, Gm14221, Zhx3, Acot8, Zswim3, Spata25, Zmynd8, Gm11476, Ube2v1, Gm14321, Nfatc2,
Gm14418, Ppdpf, Zgpat, Arfrp1, Gm17308, Zbtb10, Pag1, Hps3, Phc3, Pik3ca, Actl6a, Sox2, Bbs7, Hspa4l, Pgrmc2, ENSMUSG00000106000, D3Ertd751e, Sclt1, Gm37854, Frem2, Exosc8, Alg5, Rfxap, ENSMUSG00000080590, Dclk1,
Mbnl1, Trim59, Ppm1l, Etfdh, 4930579G24Rik, Gask1b, ENSMUSG00000102191, Fhdc1, Glt28d2, Gm37240, ENSMUSG00000106508, Sh3d19, Dclk2, Etv3, 1700113A16Rik, Lmna, Ssr2, Khdc4, Gm43714, Gba1, Thbs3, Mtx1, Efna4, ENSMUSG00000097004, Adam15,
Adar, Slc39a1, Crtc2, Gatad2b, ENSMUSG00000105350, Ints3, Ilf2, S100a3, S100a2, S100a5, S100a6, Sprr1a, S100a11, Tdrkh, ENSMUSG00000097515, Gm42463, Psmb4, Cdc42se1, Golph3l, Gm42671, Ensa, Ecm1, Mtmr11, H4c14, ENSMUSG00000087610,
Gdap2, Wdr3, Trim45, Lrig2, ENSMUSG00000105659, Gm29560, Gm29572, St7l, Capza1, Dram2, Cept1, Ampd2, Gm12500, Psma5, ENSMUSG00000085102, Clcc1, Gm43097, Dph5, A930005H10Rik, Vcam1, Snx7, Usp53, Synpo2, Arsj, Alpk1,
Pitx2, Elovl6, Gm35986, Egf, Rpl34, Gm42997, Cyp2u1, ENSMUSG00000097761, Aimp1, Tbck, Ints12, Gstcd, Tet2, Gm42567, ENSMUSG00000104530, Nfkb1, Gm4861, Lamtor3, Gm43689, Gbp3, ENSMUSG00000106361, Fubp1, Dnajb4, Zzz3, Acadm,
Dpy19l4, Manea, Akirin2, Rigi, Dcaf12, Kif24, Nudt2, Vcp, Stoml2, Ccdc107, Rmrp, Clta, Msantd3, Rnf20, ENSMUSG00000086267, Ecpas, Hdhd3, Akna, Atp6v1g1, Megf9, Ttc39b, Psip1, Gm11414, Focad, Gm49891,
Wincr1, Elavl2, Jun, Junos, Hook1, 9530080O11Rik, Usp1, Cyb5rl, Mrpl37, Nrdc, Cmpk1, Nsun4, ENSMUSG00000028698, Gm8439, Nfyc, Ndufs5, Gm12915, Dnali1, Snip1, Zmym6, Yars1, S100pbp, Spocd1, Pef1, ENSMUSG00000077323,
Gm28872, Phactr4, Gm12981, ENSMUSG00000086850, Trnp1, Pafah2, Mtfr1l, Maco1, Rsrp1, Nipal3, Hmgcl, Pithd1, Hnrnpr, ENSMUSG00000066178, Gm21969, Rcc2, Sdhb, Atp13a2, Epha2, Pramel12, Dhrs3, Mtor, Srm, Gm15969, Per3,
Vamp3, BC039966, Cdk11b, Gm16023, Vwa1, Aurkaip1, Mxra8, Mxra8os, Sdf4, B3galt6, Akap9, Fzd1, Rundc3b, Sema3c, Gm29254, Rsbn1l, A630072M18Rik, Fam185a, Ccdc146, 5031425E22Rik, Kmt2e, Srpk2, ENSMUSG00000095205, Snhg26, Atg9b,
Agap3, ENSMUSG00000104190, Nub1, Insig1, Gm26608, Gm43386, Hadha, Hadhb, Cgref1, Eif2b4, Snx17, Gpn1, ENSMUSG00000107142, Mrpl33, Mir3473e, Tmem129, Tacc3, Nop14, Grk4, Htt, Mir3097, Gm42555, ENSMUSG00000029089, Anapc4, ENSMUSG00000106808,
Gm10441, Stim2, Rell1, Gm3716, Fam114a1, Mir574, Smim14, Gm43552, ENSMUSG00000107195, Gm43279, Bend4, ENSMUSG00000097840, ENSMUSG00000106832, Atp10d, Tec, Sgcb, Gm43799, Lnx1, Tmem165, Tmprss11f, Dck, Ccng2, Vamp9, Lin54, ENSMUSG00000088742,
Wdfy3, ENSMUSG00000106492, Spp1, Tgfbr3, Slc49a3, Gtpbp6, Chek2, Hscb, Sgsm1, Ung, Mir7028, ENSMUSG00000081282, Pxn, Rab35, 1110006O24Rik, Bicdl1, Ksr2, Spring1, Rnft2, Med13l, Sh2b3, Pheta1, ENSMUSG00000104719, Vps29, Rad9b
